Organism: Danio rerio
Source: ZFIN single-gene phenotypes, by affected structure or process
Aspect: biological process

Genes whose perturbation gives this phenotype (1):
- cenpt (centromere protein T): (disrupted) kca66Tg; kca6Tg + MO3-cenpt ZDB-PUB-171212-11

Further genes annotated to more specific terms (10):
dchs1b birc5b dync1li2 stil aurka ncapg ewsr1a plk1 pdcd2 mlh1

Phenotype: nuclear chromosome segregation
The process in which genetic material, in the form of nuclear chromosomes, is organized into specific structures and then physically separated and apportioned to two or more sets. Nuclear chromosome segregation begins with the condensation of chromosomes, includes chromosome separation, and ends when chromosomes have completed movement to the spindle poles.
Identifier: GO:0098813
Parent terms: is a chromosome segregation
Child terms with annotated genes: sister chromatid segregation (9); meiotic chromosome segregation (2); spindle elongation (1); chromosome movement towards spindle pole (4); metaphase chromosome alignment (6)
